Organism: Homo sapiens
Source: miEAA, miRTarBase mature

microRNAs (25):
hsa-miR-1275, hsa-miR-1909-3p, hsa-miR-211-3p, hsa-miR-23a-3p, hsa-miR-328-5p, hsa-miR-4259, hsa-miR-4270, hsa-miR-4441, hsa-miR-4665-5p, hsa-miR-4690-5p, hsa-miR-6165, hsa-miR-6510-5p, hsa-miR-6722-3p, hsa-miR-6751-5p, hsa-miR-6752-5p, hsa-miR-6754-5p, hsa-miR-6772-5p, hsa-miR-6795-5p, hsa-miR-6803-5p, hsa-miR-6842-5p, hsa-miR-6885-5p, hsa-miR-6887-5p, hsa-miR-7109-5p, hsa-miR-7110-5p, hsa-miR-9500

microRNA set: UBALD1
